Organism: Aspergillus nidulans FGSC A4
Source: Gene Ontology annotations
Aspect: molecular function
Evidence codes: IDA direct assay; IEA electronic annotation; IMP mutant phenotype

Genes annotated directly (4):
- ANIA_04687 (protein mccB): enables, IMP PMID:14612443; IEA
- ANIA_04690: enables, IDA PMID:14612443
- ANIA_05273 (protein hlyA): enables, IMP PMID:15181004
- ANIA_10665: enables, IEA

GO term: methylcrotonoyl-CoA carboxylase activity
Catalysis of the reaction: 3-methylbut-2-enoyl-CoA + ATP + bicarbonate = trans-3-methylglutaconyl-CoA + ADP + 2 H+ + phosphate.
Identifier: GO:0004485
Synonyms: MCCC activity
Parent terms: is a CoA carboxylase activity
